GO term: catenin complex
Species: Homo sapiens
Database: Gene Ontology annotations
Description: Complex of peripheral cytoplasmic proteins (alpha-, beta- and gamma-catenin) that interact with the cytoplasmic region of uvomorulin/E-cadherin to connect it to the actin cytoskeleton.
Identifier: GO:0016342
Parent terms: is a plasma membrane protein complex; part of extrinsic component of plasma membrane
Aspect: cellular component
Evidence codes: IBA biological aspect of ancestor; IDA direct assay; IEA electronic annotation

Genes annotated directly (8):
- APC (APC regulator of Wnt signaling pathway): part of, IDA PMID:7806582; IBA; IEA
- APC2 (APC regulator of Wnt signaling pathway 2): part of, IDA PMID:9823329; IBA; IEA
- CDH1 (cadherin 1): part of, IDA PMID:18593713; IBA
- CDH2 (cadherin 2): part of, IDA PMID:7650039; IBA
- CTNNA1 (catenin alpha 1): part of, IDA PMID:28051089; IDA PMID:7650039; IBA
- CTNNB1 (catenin beta 1): part of, IDA PMID:18593713; IDA PMID:20302655; IDA PMID:28051089; IDA PMID:7650039; 2 more
- CTNND1 (catenin delta 1): part of, IDA PMID:28051089
- JUP (junction plakoglobin): part of, IDA PMID:7650039; IBA; IEA

Genes annotated directly: part of, IBA (23):
- CDH6 (cadherin 6)
- CDH19 (cadherin 19)
- CDH11 (cadherin 11)
- CDHR3 (cadherin related family member 3)
- CDH23 (cadherin related 23)
- CDH10 (cadherin 10)
- CDH5 (cadherin 5)
- CDH9 (cadherin 9)
- CTNNA2 (catenin alpha 2)
- DCHS1 (dachsous cadherin-related 1)
- CDH13 (cadherin 13)
- CDH20 (cadherin 20)
- CDH24 (cadherin 24)
- CDH18 (cadherin 18)
- CDH15 (cadherin 15)
- CDH7 (cadherin 7)
- CDH22 (cadherin 22)
- CDH26 (cadherin 26)
- CDH8 (cadherin 8)
- CDH12 (cadherin 12)
- CDH3 (cadherin 3)
- CDH4 (cadherin 4)
- CDH17 (cadherin 17)
